# nonphotosensitive trichothiodystrophy 5

Organism: Xenopus tropicalis
Source: Alliance of Genome Resources disease annotations
Evidence codes: IEA electronic annotation

A nonphotosensitive trichothiodystrophy characterized by sparse and brittle hair, facial dysmorphism, global developmental delays, growth deficiency, hypogonadism, and structural brain abnormalities that has material basis in hemizygous mutation in the RNF113A gene on chromosome Xq24.

Associated genes (1):
- rnf113a (ring finger protein 113A): implicated via orthology, IEA based on RNF113A (Hsa)

Identifier: DOID:0111868
Synonyms: RNF113A-RELATED CONDITION; TTD5
Parent terms: is a X-linked dominant disease; is a nonphotosensitive trichothiodystrophy
